Organism: Xenopus tropicalis
Source: Gene Ontology annotations
Aspect: biological process
Evidence codes: IBA biological aspect of ancestor

Genes annotated directly: involved in, IBA (5):
dlgap5, ints13, ndel1, nde1, nin

Further genes annotated to more specific terms (4):
spout1, cep83, tbccd1, akap9

GO term: centrosome localization
Any process in which a centrosome is transported to, and/or maintained in, a specific location within the cell.
Identifier: GO:0051642
Synonyms: centrosome localisation; establishment and maintenance of centrosome localization
Parent terms: is a microtubule organizing center localization
Child terms with annotated genes: establishment of centrosome localization (1); maintenance of centrosome location (3)
